Organism: Mus musculus
Source: Mouse Genome Informatics, Mammalian Phenotype annotations of single-gene genotypes

Genes whose perturbation gives this phenotype (1):
- Mkrn3 (makorin, ring finger protein, 3): Mkrn3<em1Rhu>/Mkrn3<+> PMID:34692086

Phenotype: early balanopreputial separation
the separation of the prepuce from the glans penis (balanus), a result of the cornification of the balano-preputial epithelium, occurs at an earlier than expected age
Identifier: MP:0031399
Synonyms: early balano-preputial separation; early onset of balano-preputial separation; early onset of balanopreputial separation; early onset of preputial separation; early preputial separation; precocious balano-preputial separation
Parent terms: is a early sexual maturation
